Transcription factor: bZIP1 (AT5G49450)
Species: Arabidopsis thaliana
Database: AGRIS AtRegNet

Unconfirmed direct targets, activated, PMID 25265867 (1):
- VND7 (vascular related NAC-domain protein 7)
